Organism: Homo sapiens
Source: DisGeNET, all sources
Class: Mental or Behavioral Dysfunction

Score 0.3 or more (3):
IFNG, TRPM2, SIRT2

Score below 0.1, mostly text-mined (23):
- BDNF (brain derived neurotrophic factor)
- IL6 (interleukin 6)
- TTN (titin)
- CNR1 (cannabinoid receptor 1)
- EEF1A2 (eukaryotic translation elongation factor 1 alpha 2)
- FAAH (fatty acid amide hydrolase)
- HTR5A (5-hydroxytryptamine receptor 5A)
- IL10 (interleukin 10)
- KRT7 (keratin 7)
- LRP2 (LDL receptor related protein 2)
- OPRM1 (opioid receptor mu 1)
- PDE4B (phosphodiesterase 4B)
- REN (renin)
- TAL1 (TAL bHLH transcription factor 1, erythroid differentiation factor)
- TBCA (tubulin folding cofactor A)
- APLN (apelin)
- RAPGEF4 (Rap guanine nucleotide exchange factor 4)
- NBEAL2 (neurobeachin like 2)
- MCF2L (MCF.2 cell line derived transforming sequence like)
- SCLY (selenocysteine lyase)
- LMO3 (LIM domain only 3)
- TPH2 (tryptophan hydroxylase 2)
- COPD (Pulmonary disease, chronic obstructive, severe early-onset)

Disease: Disturbance in mood
UMLS: C2939186
